Organism: Bos taurus
Source: Gene Ontology annotations
Aspect: molecular function
Evidence codes: IEA electronic annotation; ISS sequence or structural similarity

Genes annotated directly (2):
- ADCYAP1 (adenylate cyclase activating polypeptide 1): enables, ISS
- VIP (vasoactive intestinal peptide): enables, ISS; IEA

GO term: type 1 vasoactive intestinal polypeptide receptor binding
Binding to a type 1 vasoactive intestinal polypeptide receptor.
Identifier: GO:0031891
Synonyms: type 2 PACAP receptor binding
Parent terms: is a vasoactive intestinal polypeptide receptor binding
